GO term: inositol phosphate biosynthetic process
Species: Aspergillus nidulans FGSC A4
Database: Gene Ontology annotations
Description: The chemical reactions and pathways resulting in the formation of an inositol phosphate, 1,2,3,4,5,6-cyclohexanehexol, with one or more phosphate groups attached.
Identifier: GO:0032958
Synonyms: inositol phosphate anabolism; inositol phosphate biosynthesis; inositol phosphate formation; inositol phosphate synthesis
Parent terms: is a inositol phosphate metabolic process; is a polyol biosynthetic process; is a organophosphate biosynthetic process
Aspect: biological process
Evidence codes: IBA biological aspect of ancestor; IEA electronic annotation

Genes annotated directly (4):
- ANIA_00156 (inositol polyphosphate multikinase): involved in, IBA; IEA
- ANIA_01854 (inositol-pentakisphosphate 2-kinase): involved in, IBA
- ANIA_05797 (inositol polyphosphate kinase VIP1): involved in, IBA; IEA
- ANIA_06880 (inositol polyphosphate kinase KCS1): involved in, IBA; IEA
